# basal cell carcinoma

Organism: Homo sapiens
Source: Harmonizome dataset HPO Gene-Disease Associations
Set type: phenotype
Association: gene-phenotype associations by mapping disease genes to disease phenotypes
Measurement: association by data aggregation

A malignant skin neoplasm that seldom metastasizes but has potentialities for local invasion and destruction. Clinically it is divided into types: nodular, cicatricial, morphaic, and erythematoid (pagetoid). They develop on hair-bearing skin, most commonly on sun-exposed areas. Approximately 85% are found on the head and neck area and the remaining 15% on the trunk and limbs. (From DeVita Jr et al., Cancer: Principles & Practice of Oncology, 3d ed, p1471). (Experimental Factor Ontology, EFO_0004193)

Genes (19):
- ERCC3 (ERCC excision repair 3, TFIIH core complex helicase subunit)
- RASA1 (RAS p21 protein activator 1)
- WNT10A (Wnt family member 10A)
- MSH2 (mutS homolog 2)
- TMC6 (transmembrane channel like 6)
- HRAS (HRas proto-oncogene, GTPase)
- POLH (DNA polymerase eta)
- KRAS (KRas proto-oncogene, GTPase)
- PTCH2 (patched 2)
- CYLD (CYLD lysine 63 deubiquitinase)
- RECQL4 (RecQ like helicase 4)
- TMC8 (transmembrane channel like 8)
- MLH1 (mutL homolog 1)
- SUFU (SUFU negative regulator of hedgehog signaling)
- XPC (XPC complex subunit, DNA damage recognition and repair factor)
- PMS2 (PMS1 homolog 2, mismatch repair system component)
- MSH6 (mutS homolog 6)
- DDB2 (damage specific DNA binding protein 2)
- PTCH1 (patched 1)

Link: http://compbio.charite.de/hpoweb/showterm?id=HP:0002671
